Organism: Homo sapiens
Source: Human Phenotype Ontology gene annotations

Genes with this phenotype in their diseases (7):
- SMCHD1 (structural maintenance of chromosomes flexible hinge domain containing 1): Facioscapulohumeral dystrophy (ORPHA:269, frequent)
- DUX4 (double homeobox 4): Facioscapulohumeral dystrophy (ORPHA:269, frequent)
- FRG1 (FSHD region gene 1): Facioscapulohumeral dystrophy (ORPHA:269, frequent)
- LMNA (lamin A/C): Hutchinson-Gilford progeria syndrome (ORPHA:740, occasional)
- DNMT3B (DNA methyltransferase 3 beta): Facioscapulohumeral dystrophy (ORPHA:269, frequent)
- DUX4L1 (double homeobox 4 like 1 (pseudogene)): Facioscapulohumeral dystrophy (ORPHA:269, frequent)
- ZMPSTE24 (zinc metallopeptidase STE24): Hutchinson-Gilford progeria syndrome (ORPHA:740, occasional)

Phenotype: Nocturnal lagophthalmos
The inability to close the eyelids during sleep.
Identifier: HP:0030002
Synonyms: Eyelids stay open at night; Inability to close the eyelids at night
Parent terms: is a Lagophthalmos
